Organism: Mus musculus
Source: miEAA, miRBase Chromosomes precursor

microRNAs (147):
mmu-mir-103-2 mmu-mir-10b mmu-mir-124-3 mmu-mir-126a mmu-mir-126b mmu-mir-129-2 mmu-mir-129b mmu-mir-130a mmu-mir-133a-2 mmu-mir-133c mmu-mir-147 mmu-mir-181a-2 mmu-mir-181b-2 mmu-mir-1902 mmu-mir-1951 mmu-mir-1952 mmu-mir-1953 mmu-mir-1954 mmu-mir-1955 mmu-mir-195b mmu-mir-199b mmu-mir-1a-1 mmu-mir-219a-2 mmu-mir-219b mmu-mir-2861
mmu-mir-296 mmu-mir-297a-2 mmu-mir-297a-3 mmu-mir-297a-4 mmu-mir-297b mmu-mir-297c mmu-mir-298 mmu-mir-3087 mmu-mir-3088 mmu-mir-3089 mmu-mir-3090 mmu-mir-3091 mmu-mir-3154 mmu-mir-3473g mmu-mir-3474 mmu-mir-3960 mmu-mir-3967 mmu-mir-466a mmu-mir-466b-1 mmu-mir-466b-2 mmu-mir-466b-3 mmu-mir-466b-4 mmu-mir-466b-5 mmu-mir-466b-6 mmu-mir-466b-7
mmu-mir-466b-8 mmu-mir-466c-1 mmu-mir-466c-2 mmu-mir-466c-3 mmu-mir-466d mmu-mir-466e mmu-mir-466f-1 mmu-mir-466f-2 mmu-mir-466f-3 mmu-mir-466g mmu-mir-466h mmu-mir-466l mmu-mir-466m mmu-mir-466n mmu-mir-466o mmu-mir-466p mmu-mir-467a-1 mmu-mir-467a-10 mmu-mir-467a-2 mmu-mir-467a-3 mmu-mir-467a-4 mmu-mir-467a-5 mmu-mir-467a-6 mmu-mir-467a-7 mmu-mir-467a-8
mmu-mir-467a-9 mmu-mir-467b mmu-mir-467c mmu-mir-467d mmu-mir-467e mmu-mir-499 mmu-mir-511 mmu-mir-5128 mmu-mir-5129 mmu-mir-5622 mmu-mir-6335 mmu-mir-6336 mmu-mir-6337 mmu-mir-6339 mmu-mir-6340 mmu-mir-6419 mmu-mir-669a-1 mmu-mir-669a-10 mmu-mir-669a-11 mmu-mir-669a-12 mmu-mir-669a-2 mmu-mir-669a-3 mmu-mir-669a-4 mmu-mir-669a-5 mmu-mir-669a-6
mmu-mir-669a-7 mmu-mir-669a-8 mmu-mir-669a-9 mmu-mir-669b mmu-mir-669c mmu-mir-669d mmu-mir-669d-2 mmu-mir-669e mmu-mir-669f mmu-mir-669g mmu-mir-669h mmu-mir-669i mmu-mir-669j mmu-mir-669k mmu-mir-669l mmu-mir-669m-1 mmu-mir-669m-2 mmu-mir-669o mmu-mir-669p-1 mmu-mir-669p-2 mmu-mir-670 mmu-mir-674 mmu-mir-684-1 mmu-mir-695 mmu-mir-6973b
mmu-mir-6996 mmu-mir-6997 mmu-mir-6998 mmu-mir-6999 mmu-mir-7000 mmu-mir-7001 mmu-mir-7002 mmu-mir-7003 mmu-mir-7004 mmu-mir-7005 mmu-mir-7006 mmu-mir-7221 mmu-mir-7222 mmu-mir-7224 mmu-mir-7578 mmu-mir-7655 mmu-mir-7664 mmu-mir-7665 mmu-mir-7674 mmu-mir-7678 mmu-mir-7685 mmu-mir-8093

microRNA set: Chromosome 2
